# spermatogenic failure 78

Organism: Homo sapiens
Source: Rat Genome Database disease ontology annotations
Evidence codes: IAGP association of genotype and phenotype

A spermatogenic failure characterized by sperm with abnormal acrosome structure due to a manchette assembly defect that has material basis in homozygous mutation in the IQCN gene on chromosome 19p13.11.

Genes annotated directly (1):
- IQCN (IQ motif containing N): IAGP from OMIM; IAGP from ClinVar PMID:25741868

Identifier: DOID:0070577
Synonyms: SPGF78
Parent terms: is a autosomal recessive disease; is a spermatogenic failure
